# Anks1b

Organism: Mus musculus
Source: miEAA, miRTarBase mature

microRNAs (5):
mmu-miR-26a-5p, mmu-miR-3059-5p, mmu-miR-340-5p, mmu-miR-3473d, mmu-miR-674-5p
